Gene set: GOBP_HOST_MEDIATED_PERTURBATION_OF_VIRAL_TRANSCRIPTION
Species: Mus musculus
Database: MSigDB 2026.2.Mm, GO biological process
Description: host-mediated perturbation of viral transcription
Exact source: GO:0043921

Members (27):
Brd4, Ccl3, Ccl5, Ccnt1, Cdk9, Chd1, Ctdp1, Ep300, Hdac1, Hmga2, Hpn, Inpp5k, Jun, Lef1, Nucks1, Pou2f3, Psmc3, Rest, Rrp1b, Smarca4, Smarcb1, Snw1, Sp1, Taf11, Tardbp,
Tfap4, Zfp639
